protein import into peroxisome matrix, receptor recycling
Candida albicans SC5314, Gene Ontology annotations

The process in which peroxisome targeting sequence receptors dissociates from cargo proteins and are returned to the cytosol.

Identifier: GO:0016562
Synonyms: peroxisome matrix protein import, receptor recycling; protein transport into peroxisome matrix, receptor recycling; receptor recycling during peroxisome matrix protein import; receptor recycling during protein import into peroxisome matrix; receptor recycling during protein transport into peroxisome matrix
Parent terms: is a receptor recycling; part of protein import into peroxisome matrix
Aspect: biological process
Evidence codes: ISO sequence orthology

Genes annotated directly (3):
- PEX6 (AAA family ATPase peroxin 6): acts upstream of or within, ISO PMID:16978390
- PEX4 (E2 ubiquitin-protein ligase peroxin 4): acts upstream of or within, ISO PMID:16978390
- PEX1 (AAA family ATPase peroxin 1): acts upstream of or within, ISO PMID:16978390
